negative regulation of fibroblast migration
Homo sapiens, Gene Ontology annotations

Any process that decreases the rate, frequency or extent of fibroblast cell migration. Fibroblast cell migration is accomplished by extension and retraction of a pseudopodium.

Identifier: GO:0010764
Synonyms: negative regulation of fibroblast cell migration
Parent terms: is a regulation of fibroblast migration; is a negative regulation of cell migration
Regulates: negatively regulates fibroblast migration
Aspect: biological process
Evidence codes: IBA biological aspect of ancestor; IDA direct assay; IEA electronic annotation; IMP mutant phenotype; ISS sequence or structural similarity

Genes annotated directly (10):
- HAS1 (hyaluronan synthase 1): involved in, IMP PMID:19577615
- CYGB (cytoglobin): involved in, IEA
- MACIR (macrophage immunometabolism regulator): involved in, IBA
- HYAL2 (hyaluronidase 2): involved in, IDA PMID:19577615
- MIR19A (microRNA 19a): acts upstream of, IDA (occurs in fibroblast of cardiac tissue) PMID:27098600
- ITGB1BP1 (integrin subunit beta 1 binding protein 1): involved in, ISS; IEA
- MIR19B1 (microRNA 19b-1): acts upstream of, IDA (occurs in fibroblast of cardiac tissue) PMID:27098600
- RAC1 (Rac family small GTPase 1): involved in, IDA PMID:19126672
- ARHGAP4 (Rho GTPase activating protein 4): involved in, IEA
- FGF2 (fibroblast growth factor 2): involved in, IDA PMID:19577615

Complexes and other annotated entities (2):
- hsa-miR-124-3p: involved in, IDA (results in movement of fibroblast of pulmonary artery) PMID:24122720
- hsa-miR-146b-5p: involved in, IDA PMID:26338965
